infectious mononucleosis
Saccharomyces cerevisiae S288C, Alliance of Genome Resources disease annotations

A viral infectious disease that results in inflammation, located in pharynx, has material basis in Human herpesvirus 4 (Lymphocryptovirus humangamma4) and has symptom fever, has symptom fatigue, has symptom lymphadenopathy, and has symptom splenomegaly.

Identifier: DOID:8568
Synonyms: Filatov's disease; gammaherpesviral mononucleosis; Glandular Fever; monocytic angina; mononucleosis; Pfeiffer's disease
Parent terms: is a lymphoproliferative syndrome; is a Epstein-Barr virus infectious disease; is a leukocyte disease
Evidence codes: IEA electronic annotation

Associated genes (2):
- GTT2 (glutathione transferase GTT2): implicated via orthology, IEA based on GSTT1 (Hsa)
- SOD2 (superoxide dismutase SOD2): implicated via orthology, IEA based on SOD2 (Hsa)
